# JM1

Organism: Homo sapiens
Source: Harmonizome dataset DepMap CRISPR Gene Dependency
Set type: cell line
Association: gene-cell line associations by sensitivity of cell line to gene knockdown
Measurement: relative cell proliferation

cell line derived from B-Lymphoblastic Leukemia Tumour (Cell Model Passports, SIDM00689)

Genes (926):
BACH2, NXN, UNC80, RASGRF1, ZNF671, KIR3DL1, CSRNP1, MINDY4, DEFB110, TRIM24, MEF2A, TRIM60, SFMBT2, FOXI2, RASA3, CYSTM1, RHOBTB3, GPD1, TEX12, CEACAM1, NEK7, SST, CD8A, PSMA8, SH3YL1,
PGK2, DSP, GALNTL6, IL15, INSIG1, TPBG, HSD17B11, SLC7A11, MAGEE2, C19orf81, MAFA, SCN1B, DISP3, CTAG2, TSPYL1, FXYD4, FOXO1, TTC12, MEF2D, IL23R, NUDT2, ART4, SLC66A1, LPP, DFFA,
TRIM68, OR10A7, S100A3, CLIP3, APPL2, PIP4P1, VSX1, EID2, KLHDC3, PPP1R16B, MAFK, H1-5, PODXL, C1QTNF8, NR1H3, ZNF334, SOWAHA, LMNTD2, SERPINA1, OBI1, NDN, CD52, A3GALT2, TAS2R13, CDCA7,
PTPN14, MED13, PTPRCAP, ENGASE, ST18, SH2D3A, ARFIP2, SLFN12L, FCHO1, TMBIM4, DMKN, FBXL17, ZNF281, CFP, TCF3, ARMCX3, MYL1, ASB1, SPATA2L, SGK2, CBARP, FAM167A, KRT77, TMEM80, GAD1,
ACTR3C, PRAMEF1, GRIA1, PTCRA, SMAP1, ARHGAP45, SERTAD2, SLC28A3, RDH14, POU3F4, H1-8, HSD17B2, CD69, UAP1L1, OR52E2, WIPI2, C11orf42, OR6V1, PYHIN1, GPX5, ZNRF4, PKN1, GMEB1, OR2T8, PIM2,
OR5C1, BIN2, SMPD1, THSD4, ZNF354B, ENTREP2, SFT2D3, PNLIPRP1, ZNF33A, H4C6, CABLES2, RNF224, KCNAB3, ZFP3, SYTL2, OR14I1, PRKG2, MAGI1, TCERG1L, OXLD1, PAOX, PI3, LRRC71, PRNP, ZBTB9,
GCLM, EBF1, FSBP, LAMA5, SIRT7, CPEB2, STOX1, ACP2, CPXM2, COX16, CCNP, SEC14L3, ARHGEF39, TTC23L, C10orf90, LRRC45, EDA, FRG2B, PRR18, SMAD7, ATXN2L, TBX4, EFCC1, ZMAT1, SULT1A1,
PGBD1, MC4R, ADAM15, FOCAD, FOXC1, ADAMTSL3, C9orf152, ATF7, PRAP1, PTEN, SCML2, SHKBP1, TMLHE, EIF4G3, MACC1, OPTC, RHOXF2B, USP34, OR6B1, GPM6B, KCNQ5, COL12A1, LAG3, SP140L, KRT85,
LRRC7, SRGAP3, OR5M1, TMC2, PHLPP1, OSGIN1, LRFN3, TUBB2B, LRP5, ZNF415, TNFSF13B, TRIM5, MYRIP, PLEKHA6, WFDC2, SLC34A1, EDARADD, CYP11B2, FNIP1, TSPYL4, SIDT2, SEMA3F, CDA, LGALS7B, METTL21C,
ACOT6, SKIC2, AHCYL2, LXN, KCNH3, PHKG2, CLSTN2, TPRG1L, PDE1C, CER1, RLN2, FGA, UNC79, MYF6, CMSS1, OSCAR, ZSCAN2, RAPGEF3, CLEC10A, GRHL3, MEX3A, FBP2, HSPA6, BZW1, DEFA4,
PEAK1, RAD21L1, ALG9, MEGF8, UBTD1, CCNJ, LIMS2, AIDA, OR1L3, ERO1A, ZZEF1, TAF11, UBN2, MED13L, OR5B17, KCTD18, ELFN2, FKBP5, EEF1D, IRF4, MYO15A, ME3, CCNF, KIRREL1, RUNX1,
BOLL, INAFM1, SRM, SFT2D1, PELI1, KCNK15, RNF215, ZDHHC13, POU2AF1, OR52K1, C20orf96, HHEX, MIER3, SLC22A17, HIGD1B, RSPO4, CARF, KRIT1, BCL2, TDRD10, CORO1A, KLHL33, ABHD4, SLC46A2, TMC3,
BCL2A1, ZNF414, FLCN, HUNK, TAS2R20, LCN10, TBCCD1, CDC50B, TREML2, SNX8, EPDR1, SLC9A2, SULT1C4, HESX1, UCMA, SCRIB, LIMD1, STAC3, IFNL1, ERMAP, CBX8, CLRN2, KLF9, MROH7, RDH16,
MAP3K6, BEND7, ISM1, POTEE, STMN1, OR13H1, PROM1, ZFAT, PIAS2, FOXL2NB, LCMT2, SPAG16, GFRA1, LEMD3, PCIF1, TSLIG3C, FOXL1, KRT15, CPD, ZNF670, CCKAR, DGKA, COMMD1, BCL9, RABGAP1,
FBLN1, ZNF623, NRN1, OR10H2, ZNF746, TSLP, BTK, SELENOS, GINM1, KDM6B, PPP2R5A, CENPQ, IWS1, TPK1, FAM174C, FAM114A2, ZNF618, HP1BP3, ZC3H6, RGS3, BTBD17, LIPC, TRIM33, PAX5, KIRREL2,
GRP, PF4V1, GRAMD4, SLX4, FOXK2, RRBP1, CBLN2, CHST3, PARP12, ERCC6L2, MOB2, PPFIBP2, SUPT7L, SLC39A8, ZNF500, KIAA0232, ACRV1, C1RL, WDR81, PIK3R1, CDHR3, PCDHB6, HBZ, C11orf65, RAB4B,
LYPD3, CSNK1G2, CBX6, SPG11, CEACAM5, SLC1A4, PRAM1, MORC3, SLC49A4, BDKRB1, FBXO28, SHISA9, PACS1, SIGIRR, SDF2, S100PBP, OR13F1, MAGOHB, TBC1D10B, PRB2, ZNF843, ACADM, PLPP1, CEACAM6, PRSS57,
FKBP7, FBXL8, PRDX6, KCNN4, IFNL2, SLC26A11, TRIM7, CERK, USP6, KLHL32, FOXO4, ZNF319, KLF1, UHMK1, ST8SIA3, OR51M1, MT1A, NR2E1, TDRKH, C2orf68, MYH4, PSKH1, CITED2, CCDC68, ARHGAP27,
TCF7L1, AVEN, SLC25A48, NUDT16L1, PLEKHG4B, NKIRAS1, SORCS3, SH3GL3, KAT6A, OBSCN, SIAE, TNS2, H3C6, CACUL1, MYB, SELENOO, CRELD1, SFXN1, CYP11A1, KDM5C, CRIM1, TOPAZ1, PHC1, FANCI, PTRHD1,
LAX1, SLC30A1, FAM229A, FXYD2, RAP2A, RAB13, MS4A4A, SPIN1, SERGEF, ASF1B, BMP8A, GJD3, SYCP2L, SERTAD4, CFAP20DC, ZSCAN20, TRIM65, CDH4, ARRDC2, BRPF1, TFPI2, NLRP9, SLC25A47, GAPDHS, ZNF324,
ANKH, STK11, LIX1, ULK4, OLFML2B, LACTB, CLCN3, RESF1, ZNF251, ANKRD27, MMP17, FEZF1, PRR23A, TAFA2, PRRG1, COL5A2, LRRN2, BCL11A, OR52I1, GCLC, BSDC1, RBM44, GPR18, CIMAP2, MGP,
SUPT20H, ADAMTS13, MYPN, NFAM1, DEFB136, P3H4, PCOLCE2, SERPINB7, REL, SYCE1, XKR7, USP6NL, NEK11, XKR8, DRD3, CCDC106, ZNF561, H4C7, MBD4, AIP, MBNL1, DDX4, MAN2C1, ALOXE3, SPSB4,
FDX1, TNN, LAMP2, MYH1, PAGR1, CERKL, ARHGEF38, SCAPER, KRT81, UBE2G1, CYB5R1, CNNM3, TMEM212, OR51I1, OR2H1, WASF3, PPCS, PKP3, TAS2R46, UBE4B, DERL2, AP3D1, CCL1, LHCGR, LRRC8E,
PM20D2, C2CD4A, CYP27B1, KLF13, ZNF181, HACD3, FAHD2A, BLTP1, PYM1, SYK, PXDNL, PXMP2, C11orf24, SNAI3, ADPRH, CCNT1, AJM1, STAR, APOO, CARNMT1, MAP1S, CSTL1, MAP3K8, PCDHA6, S100A8,
CFHR2, PAFAH1B3, DEGS2, VAV1, SLC20A1, VIP, MSRA, B3GNT9, KRTAP10-1, CCND3, PCED1A, PXK, CBFB, ATP2C2, AHI1, TMEM25, PGAP6, PDE3A, ZEB2, GRM7, WIZ, KDM1A, LY6G5C, CX3CL1, ZBTB18,
SLC41A3, MYOM3, TMTC2, KRT6C, MEST, RAB43, PTPRT, ENTR1, LAMTOR1, RGS9, BTN2A2, MAN2B2, SLC17A2, KIF13A, FBXO6, MOSPD3, WDR35, CCM2, ABCB6, POMGNT2, NSD1, ROCK1, REM2, ZNF747, BPNT2,
CDK19, H1-1, DRAXIN, DEFB134, ZFAND3, KLF14, APOBEC2, GJC3, NT5C3A, SEC31B, VIT, ATP1B4, PROCA1, SEMA3C, TADA2B, GPAT4, MLH3, HEATR6, UNC5B, NAPRT, EEIG2, TRDN, GUCA2A, H2BC7, B4GALT3,
EIF4E2, CARS2, SCAF1, GRIK5, PYROXD2, TRIP10, PDSS1, KRT86, BLNK, CCR4, ZNF75A, PEX11G, SNX25, BRI3, RNPEP, ALB, MESP2, PLA2R1, CSF1, DCAF12L2, LRFN4, PCGF5, ZIM2, PLA2G12B, CD300LG,
OR1D5, SAGE1, BMP10, MAPK14, SLC37A2, MRAP2, SKOR1, LMAN1L, FGFBP1, SLC6A15, C19orf47, DIS3L, CDHR4, CCDC34, ARHGEF15, FNIP2, OTOR, TBX1, DPY19L3, LRRC26, ECHDC2, NAA30, ANGPTL4, MYEOV, RBM38,
DMP1, ZNF518B, CBX4, PDLIM5, PHF7, TMEM72, ESD, WNT1, HEATR9, CACNB3, CRACR2B, FICD, EXOC3L4, MDH1B, WDR83OS, ZNF24, EML6, CMIP, NLRX1, GIGYF2, ETFRF1, PADI2, DIP2B, FAM168B, TMEM41B,
RRP8, MANF, FDFT1, PLXNB2, TTLL4, GRIN3B, OSBPL6, FAM228A, VLDLR, PIK3CD, STXBP6, NDRG1, AREL1, ZNF234, GEN1, SELENON, COMMD2, FBXW4, EBF2, FKBP1B, CAVIN1, TMEM178A, SORBS2, GYPA, HDAC1,
CNIH3, BCHE, IKZF2, EVI2B, USP28, ING5, KBTBD13, ASB6, ANKRD34A, TADA1, TEDC2, SULT1C3, KRTAP4-4, WDR37, PRKCA, MAGEB18, UCP2, ACYP1, MEIS3, ARSF, SAXO1, ADAMTS20, CFAP161, KRT2, OR13G1,
RHBDD2, BCL2L10, PRCC, KCNH5, C1orf122, NCOA1, SEC14L4, ENSA, TEX46, SNX27, MYCL, CDIN1, C6, HOXB3, DAB2IP, FOXG1, DEFB131A, KIF27, SPRY1, HSPG2, SORCS2, LRRC37B, PRR16, FKBP1A, HSF5,
CBLN4, OR1N1, UGT1A3, ZMYND8, OR10Z1, ACY3, CCNC, HCCS, BIRC7, H1-3, MUC22, TEX47, LPCAT1, GARIN1A, TFR2, BCL6, MEIOB, COG2, JRKL, COQ8A, GARIN4, MBOAT2, FBXO24, GBX2, SNAP47,
CDRT15, CCDC60, UBE2Z, TLR3, PPP1R42, IGFLR1, B9D2, OAS3, WFIKKN2, SLC25A51, KHDRBS1, TAPBPL, HOXB6, LST1, GRIN1, CT47B1, TLNRD1, KLLN, KLK13, KRTAP5-5, C4orf46, LRFN1, ITGA9, FOXD2, NR1H4,
STAG2, PIGQ, FSTL4, ZNF26, SLC35D1, CARD11, NAGPA, CYP7B1, SLC71A2, TAF5L, OR2B6, TROAP, MKNK2, PCDHGB6, NFRKB, SLIRP, JMJD4, ATP1B3, DYNC2H1, ARTN, FMNL3, CARM1, BEND5, AQP1, P2RY2,
ELOF1, CBLB, RASL11A, TTC38, FAHD1, TSNAXIP1, SS18, LY9, PAXX, SELENOH, CLK2, CAB39, ZFP37, ZNF783, ST6GAL2, UBE4A, GPR20, SLC17A5, COX8A, NMUR2, CD1C, PTGS1, E2F7, PARD3B, CXCL1,
SULT1E1

Link: https://depmap.org/portal/cell_line/ACH-000151
